Organism: Rattus norvegicus
Source: miEAA, miRWalk Organs mature

microRNAs (400):
rno-miR-30b-5p, rno-miR-3473, rno-miR-511-3p, rno-miR-19a-5p, rno-miR-323-3p, rno-miR-543-3p, rno-miR-6329, rno-miR-7a-2-3p, rno-miR-542-5p, rno-miR-3548, rno-miR-802-5p, rno-miR-30d-5p, rno-miR-152-5p, rno-miR-92b-3p, rno-miR-212-3p, rno-miR-200b-5p, rno-miR-376b-3p, rno-miR-101b-5p, rno-miR-1839-3p, rno-miR-145-5p, rno-miR-429, rno-miR-17-2-3p, rno-miR-218b, rno-miR-466b-2-3p, rno-miR-99b-5p,
rno-miR-351-3p, rno-miR-376b-5p, rno-miR-450a-3p, rno-miR-299b-5p, rno-miR-190a-3p, rno-let-7i-5p, rno-miR-199a-5p, rno-miR-340-5p, rno-let-7c-5p, rno-miR-379-3p, rno-miR-138-5p, rno-miR-125b-5p, rno-miR-503-3p, rno-let-7b-3p, rno-miR-124-3p, rno-miR-10b-3p, rno-miR-3556b, rno-miR-206-3p, rno-miR-320-3p, rno-miR-336-5p, rno-miR-101a-3p, rno-miR-27a-3p, rno-miR-28-5p, rno-miR-210-3p, rno-miR-92a-1-5p,
rno-miR-19a-3p, rno-miR-195-3p, rno-miR-196c-3p, rno-miR-324-5p, rno-miR-10a-3p, rno-miR-192-3p, rno-miR-499-5p, rno-miR-301a-3p, rno-miR-132-3p, rno-miR-496-3p, rno-miR-211-5p, rno-miR-34a-3p, rno-miR-133b-3p, rno-miR-369-3p, rno-miR-194-3p, rno-miR-151-3p, rno-miR-204-3p, rno-miR-146b-5p, rno-miR-122-3p, rno-miR-378b, rno-miR-103-3p, rno-miR-6215, rno-miR-125b-1-3p, rno-miR-376a-3p, rno-miR-196a-5p,
rno-miR-375-3p, rno-miR-448-5p, rno-miR-107-3p, rno-miR-434-3p, rno-miR-181a-1-3p, rno-miR-101a-5p, rno-miR-29a-3p, rno-miR-217-5p, rno-miR-338-3p, rno-miR-23a-5p, rno-miR-342-3p, rno-miR-3585-5p, rno-miR-485-5p, rno-miR-339-3p, rno-miR-425-3p, rno-miR-199a-3p, rno-miR-1306-3p, rno-miR-409a-5p, rno-miR-542-3p, rno-miR-672-5p, rno-let-7d-3p, rno-miR-128-1-5p, rno-miR-181a-5p, rno-miR-151-5p, rno-miR-16-3p,
rno-miR-144-5p, rno-miR-203b-5p, rno-miR-378a-3p, rno-miR-29b-5p, rno-miR-352, rno-miR-181d-5p, rno-miR-374-3p, rno-miR-382-5p, rno-miR-30e-5p, rno-miR-30a-5p, rno-miR-376c-3p, rno-miR-433-3p, rno-miR-322-3p, rno-miR-653-5p, rno-miR-3571, rno-let-7c-1-3p, rno-miR-708-3p, rno-miR-674-3p, rno-miR-27b-3p, rno-miR-100-5p, rno-miR-346, rno-miR-466b-3p, rno-miR-204-5p, rno-miR-203a-5p, rno-miR-106b-3p,
rno-miR-497-3p, rno-miR-140-5p, rno-miR-299a-3p, rno-miR-203a-3p, rno-miR-29c-5p, rno-miR-328b-3p, rno-miR-485-3p, rno-miR-6333, rno-let-7e-3p, rno-miR-3587, rno-miR-3574, rno-miR-223-3p, rno-miR-214-3p, rno-miR-34a-5p, rno-miR-379-5p, rno-miR-434-5p, rno-miR-615, rno-miR-130b-3p, rno-miR-20a-3p, rno-miR-216a-5p, rno-miR-299a-5p, rno-miR-30c-1-3p, rno-miR-141-3p, rno-let-7a-5p, rno-miR-30b-3p,
rno-miR-186-5p, rno-miR-381-3p, rno-miR-15b-3p, rno-miR-214-5p, rno-let-7c-2-3p, rno-miR-362-5p, rno-miR-340-3p, rno-miR-147, rno-miR-136-3p, rno-let-7a-1-3p, rno-miR-138-1-3p, rno-miR-547-3p, rno-miR-98-5p, rno-miR-126a-3p, rno-miR-24-2-5p, rno-miR-380-5p, rno-miR-142-3p, rno-miR-221-5p, rno-miR-411-5p, rno-let-7e-5p, rno-miR-186-3p, rno-miR-410-3p, rno-miR-205, rno-miR-188-5p, rno-miR-652-3p,
rno-miR-25-3p, rno-miR-130a-3p, rno-miR-185-5p, rno-miR-17-1-3p, rno-miR-222-3p, rno-miR-19b-1-5p, rno-miR-423-5p, rno-miR-328a-3p, rno-miR-9b-5p, rno-miR-122-5p, rno-miR-190a-5p, rno-miR-139-5p, rno-miR-26a-5p, rno-miR-3553, rno-miR-541-3p, rno-miR-345-3p, rno-miR-31a-3p, rno-miR-22-3p, rno-miR-183-5p, rno-miR-125b-2-3p, rno-miR-378a-5p, rno-miR-3589, rno-let-7d-5p, rno-miR-29b-1-5p, rno-miR-135a-5p,
rno-miR-3583-5p, rno-miR-487b-3p, rno-let-7f-2-3p, rno-miR-181b-2-3p, rno-miR-126a-5p, rno-miR-142-5p, rno-miR-32-5p, rno-miR-377-5p, rno-miR-30c-2-3p, rno-miR-137-3p, rno-miR-30c-5p, rno-miR-877, rno-miR-135b-5p, rno-miR-146a-5p, rno-miR-301b-3p, rno-miR-7a-5p, rno-miR-490-3p, rno-miR-103-1-5p, rno-miR-101b-3p, rno-miR-3596a, rno-miR-423-3p, rno-miR-150-3p, rno-miR-221-3p, rno-miR-499-3p, rno-miR-182,
rno-miR-212-5p, rno-miR-3586-3p, rno-miR-133a-3p, rno-miR-329-5p, rno-miR-23b-5p, rno-miR-411-3p, rno-miR-154-5p, rno-let-7b-5p, rno-miR-18a-5p, rno-let-7f-1-3p, rno-miR-329-3p, rno-miR-449a-5p, rno-miR-668, rno-miR-23a-3p, rno-miR-872-3p, rno-miR-29b-3p, rno-miR-1843a-5p, rno-miR-99b-3p, rno-miR-322-5p, rno-miR-509-5p, rno-miR-92a-3p, rno-miR-194-5p, rno-miR-148b-3p, rno-miR-15b-5p, rno-miR-33-3p,
rno-miR-34b-5p, rno-miR-96-5p, rno-miR-345-5p, rno-miR-181b-5p, rno-miR-136-5p, rno-miR-339-5p, rno-miR-27b-5p, rno-miR-192-5p, rno-miR-497-5p, rno-miR-539-3p, rno-miR-7b, rno-miR-1839-5p, rno-miR-190b-5p, rno-miR-1306-5p, rno-miR-501-3p, rno-miR-331-3p, rno-miR-30a-3p, rno-miR-33-5p, rno-miR-330-5p, rno-miR-17-5p, rno-miR-582-5p, rno-miR-93-5p, rno-miR-200a-3p, rno-miR-129-1-3p, rno-miR-200c-3p,
rno-miR-26b-3p, rno-miR-342-5p, rno-miR-503-5p, rno-miR-196b-5p, rno-miR-598-3p, rno-miR-362-3p, rno-miR-28-3p, rno-miR-128-3p, rno-miR-196c-5p, rno-miR-187-3p, rno-miR-425-5p, rno-miR-802-3p, rno-miR-341, rno-miR-122b, rno-miR-351-5p, rno-miR-450a-5p, rno-miR-132-5p, rno-miR-300-3p, rno-miR-215, rno-let-7f-5p, rno-miR-361-5p, rno-miR-143-3p, rno-miR-107-5p, rno-miR-9a-5p, rno-miR-29c-3p,
rno-miR-1-3p, rno-miR-24-1-5p, rno-miR-99a-5p, rno-miR-3065-3p, rno-miR-532-3p, rno-miR-3596c, rno-miR-27a-5p, rno-miR-504, rno-miR-674-5p, rno-miR-21-5p, rno-miR-134-3p, rno-miR-3065-5p, rno-miR-134-5p, rno-miR-154-3p, rno-miR-326-3p, rno-miR-9a-3p, rno-miR-23b-3p, rno-miR-500-3p, rno-miR-335, rno-miR-127-5p, rno-miR-150-5p, rno-miR-3588, rno-miR-30d-3p, rno-miR-455-3p, rno-miR-874-5p,
rno-miR-374-5p, rno-miR-494-5p, rno-miR-350, rno-miR-223-5p, rno-miR-106b-5p, rno-miR-203b-3p, rno-miR-144-3p, rno-let-7a-2-3p, rno-miR-195-5p, rno-miR-130b-5p, rno-miR-26b-5p, rno-miR-451-5p, rno-miR-376c-5p, rno-miR-708-5p, rno-miR-509-3p, rno-miR-455-5p, rno-miR-300-5p, rno-miR-3557-3p, rno-miR-377-3p, rno-miR-3596b, rno-miR-31a-5p, rno-miR-1843a-3p, rno-miR-3556a, rno-miR-412-5p, rno-miR-191a-5p,
rno-miR-3590-3p, rno-miR-218a-5p, rno-miR-125a-5p, rno-miR-10b-5p, rno-miR-494-3p, rno-miR-330-3p, rno-miR-129-5p, rno-miR-138-2-3p, rno-let-7i-3p, rno-miR-1249, rno-miR-3596d, rno-miR-22-5p, rno-miR-30e-3p, rno-miR-20a-5p, rno-miR-148b-5p, rno-miR-544-3p, rno-miR-488-3p, rno-miR-129-2-3p, rno-miR-872-5p, rno-miR-3557-5p, rno-miR-181a-2-3p, rno-miR-16-5p, rno-miR-874-3p, rno-miR-200b-3p, rno-miR-20b-5p,
rno-miR-19b-3p, rno-miR-29a-5p, rno-miR-153-3p, rno-miR-532-5p, rno-miR-24-3p, rno-miR-541-5p, rno-miR-10a-5p, rno-miR-3075, rno-miR-222-5p, rno-miR-3072, rno-miR-135b-3p, rno-miR-3590-5p, rno-miR-490-5p, rno-miR-152-3p, rno-miR-301a-5p, rno-miR-3570, rno-miR-582-3p, rno-miR-196a-3p, rno-miR-324-3p, rno-miR-21-3p, rno-miR-125a-3p, rno-miR-380-3p, rno-miR-484, rno-miR-201-3p, rno-miR-99a-3p

microRNA set: Kidney
